Organism: Rattus norvegicus
Source: Gene Ontology annotations
Aspect: molecular function
Evidence codes: IBA biological aspect of ancestor; IEA electronic annotation; ISO sequence orthology; ISS sequence or structural similarity

Genes annotated directly (8):
- Pan3: contributes to, ISO
- Pan2: contributes to, IBA | enables, IEA; ISS; ISO
- Cnot6 (CCR4-NOT transcription complex, subunit 6): enables, IEA; ISS; IBA; ISO
- Cnot6l (CCR4-NOT transcription complex, subunit 6-like): enables, IEA; IBA; ISO
- Pde12 (phosphodiesterase 12): enables, IEA; ISS; IBA; ISO
- Cnot1 (CCR4-NOT transcription complex, subunit 1): contributes to, IEA; ISO
- Noct (nocturnin): enables, IEA; ISS; IBA; ISO
- Cnot2 (CCR4-NOT transcription complex, subunit 2): contributes to, IEA; ISO

Genes annotated directly: enables, IEA; ISO (5):
Cnot7 Cnot8 Parn Pnldc1 Toe1

GO term: poly(A)-specific ribonuclease activity
Catalysis of the exonucleolytic cleavage of poly(A) to 5'-AMP.
Identifier: GO:0004535
Synonyms: poly(A)-specific RNase activity
Parent terms: is a 3'-5'-RNA exonuclease activity
